Organism: Bos taurus
Source: Gene Ontology annotations
Aspect: biological process
Evidence codes: IBA biological aspect of ancestor; IEA electronic annotation; ISS sequence or structural similarity

Genes annotated directly (3):
- KIAA0319 (KIAA0319): involved in, IEA
- ZNF296 (zinc finger protein 296): involved in, IBA
- MGARP (mitochondria localized glutamic acid rich protein): involved in, ISS

GO term: negative regulation of dendrite development
Any process that stops, prevents, or reduces the frequency, rate or extent of dendrite development.
Identifier: GO:2000171
Parent terms: is a negative regulation of neuron projection development; is a regulation of dendrite development; is a negative regulation of developmental process
Regulates: negatively regulates dendrite development
